# Hearing Loss, High-Frequency

Organism: Homo sapiens
Source: DisGeNET, all sources
Class: Disease or Syndrome

Score 0.1 to 0.3 (18):
- GJB2 (gap junction protein beta 2)
- ATP1A1 (ATPase Na+/K+ transporting subunit alpha 1)
- ATP1B1 (ATPase Na+/K+ transporting subunit beta 1)
- CAT (catalase)
- EDNRB (endothelin receptor type B)
- KCNJ10 (potassium inwardly rectifying channel subfamily J member 10)
- PTGDS (prostaglandin D2 synthase)
- SLC12A2 (solute carrier family 12 member 2)
- SOD2 (superoxide dismutase 2)
- SLC7A8 (solute carrier family 7 member 8)
- SLITRK6 (SLIT and NTRK like family member 6)
- GJB3 (gap junction protein beta 3)
- DSPP (dentin sialophosphoprotein)
- MYH9 (myosin heavy chain 9)
- RPGR (retinitis pigmentosa GTPase regulator)
- AP1S2 (adaptor related protein complex 1 subunit sigma 2)
- SMPX (small muscle protein X-linked)
- BBS10 (Bardet-Biedl syndrome 10)

Score below 0.1, mostly text-mined (17):
- GSDME (gasdermin E)
- HSPA4 (heat shock protein family A (Hsp70) member 4)
- LTBP3 (latent transforming growth factor beta binding protein 3)
- NPC1 (NPC intracellular cholesterol transporter 1)
- OPA1 (OPA1 mitochondrial dynamin like GTPase)
- PAX2 (paired box 2)
- TECTA (tectorin alpha)
- ZAN (zonadhesin)
- XBP1 (X-box binding protein 1)
- KCNQ4 (potassium voltage-gated channel subfamily Q member 4)
- GJB6 (gap junction protein beta 6)
- P2RX2 (purinergic receptor P2X 2)
- MCU (mitochondrial calcium uniporter)
- DBA2 (Diamond-Blackfan anemia 2)
- LOXHD1 (lipoxygenase homology PLAT domains 1)
- SYNE4 (spectrin repeat containing nuclear envelope family member 4)
- ILDR1 (immunoglobulin like domain containing receptor 1)

UMLS: C0018780
